DNA binding, bending
Sus scrofa, Gene Ontology annotations

The activity of binding selectively and non-covalently to and distorting the original structure of DNA, typically a straight helix, into a bend, or increasing the bend if the original structure was intrinsically bent due to its sequence.

Identifier: GO:0008301
Synonyms: DNA bending activity; DNA bending involving DNA binding
Parent terms: is a DNA binding
Child terms with annotated genes: non-sequence-specific DNA binding, bending (4)
Aspect: molecular function
Evidence codes: IDA direct assay; IEA electronic annotation; ISS sequence or structural similarity

Genes annotated directly (2):
- HMGB2 (high mobility group box 2): enables, IDA PMID:11275566; IEA; ISS
- TOP2A (DNA topoisomerase II alpha): enables, ISS; IEA

Genes annotated directly: enables, IEA (8):
- A0A8W4FLR5
- TERF1 (telomeric repeat binding factor 1)
- HMGB3 (high mobility group box 3)
- HMGA2 (high mobility group AT-hook 2)
- TREX1 (three prime repair exonuclease 1)
- HHEX (hematopoietically expressed homeobox)
- FOXC1 (forkhead box C1)
- FOXD1 (forkhead box D1)

Further genes annotated to more specific terms (3):
- HMGB1 (high mobility group box 1)
- SAP30L (SAP30 like)
- PARP1 (poly(ADP-ribose) polymerase 1)
